Organism: Gallus gallus
Source: Gene Ontology annotations
Aspect: molecular function
Evidence codes: IBA biological aspect of ancestor; IEA electronic annotation; ISS sequence or structural similarity

Genes annotated directly (1):
- TFRC: enables, IEA; IBA; ISS

GO term: transferrin receptor activity
Combining selectively with transferrin, and delivering transferrin into the cell via endocytosis. Transferrin is a major iron carrier protein in vertebrates.
Identifier: GO:0004998
Parent terms: is a cargo receptor activity
